Organism: Homo sapiens
Source: Alliance of Genome Resources disease annotations
Evidence codes: IAGP association of genotype and phenotype

Associated genes (1):
- TMEM106B (transmembrane protein 106B): implicated, IAGP

Disease: hypomyelinating leukodystrophy 16
A hypomyelinating leukodystrophy characterized by onset of hypotonia, nystagmus, and mildly delayed motor development in infancy that has material basis in heterozygous mutation in the TMEM106B gene on chromosome 7p21.
Identifier: DOID:0070405
Synonyms: HLD16; TMEM106B-RELATED CONDITION
Parent terms: is a autosomal dominant disease; is a hypomyelinating leukodystrophy
